Organism: Candidozyma auris
Source: Gene Ontology annotations
Aspect: biological process
Evidence codes: IEA electronic annotation

Genes annotated directly (2):
- B9J08_002224: acts upstream of or within, IEA
- B9J08_003645: acts upstream of or within, IEA

Further genes annotated to more specific terms (5):
- B9J08_000752
- B9J08_001173
- B9J08_002059
- B9J08_003426
- RTT109 (H3 histone acetyltransferase RTT109)

GO term: constitutive heterochromatin formation
The compaction of chromatin into heterochromatin, a conformation that is refractory to transcription and in that involves the methylation of histone H3K9. Constitutive heterochromatin cannot be converted back to euchromatin, the transcriptionally-active conformation.
Identifier: GO:0140719
Synonyms: constitutive heterochromatin assembly
Parent terms: is a heterochromatin formation
Child terms with annotated genes: silent mating-type cassette heterochromatin formation (1); pericentric heterochromatin formation (4)
